# prolactin receptor activity

Organism: Homo sapiens
Source: Gene Ontology annotations
Aspect: molecular function
Evidence codes: IBA biological aspect of ancestor; IDA direct assay; IEA electronic annotation

Combining with prolactin and transmitting the signal from one side of the membrane to the other to initiate a change in cell activity.

Genes annotated directly (2):
- IL23R (interleukin 23 receptor): enables, IBA
- PRLR (prolactin receptor): enables, IDA PMID:10585417; IBA; IEA

Identifier: GO:0004925
Parent terms: is a cytokine receptor activity
